Organism: Homo sapiens
Source: Harmonizome dataset Allen Brain Atlas Adult Human Brain Tissue Gene Expression Profiles
Set type: tissue
Association: gene-tissue associations by differential expression of gene across tissues
Measurement: gene expression by microarray

High expression (1636):
TTLL12, RAD51, MAP1LC3A, KRT10-AS1, SLC35C1, ASMT, OR7E5P, EPHA8, NUP155, GRPR, MRM1, DEFA5, LOC100294391, LINC01260, LOC100268168, UNC5B-AS1, GATD3, TCEAL6, C14orf119, C6orf136, NDUFA12, SLC25A5, TRPT1, TDRD7, ANKRD65,
PIP4P2, ABCF3, GALT, ATP5MC3, CUTA, TBCC, PIGW, TEX264, NEU4, PSMB5, BACC1, LHFPL4, TRIM25, NDUFAB1, CTU1, ETHE1, MYO5BP2, MRPS21, OR5H1, TACO1, SHD, SLC25A5P1, COX8A, NDUFB2, SAMM50,
MYG1, CIAPIN1, UQCR10, GOT1, TMEM80, SUPT4H1, ATP5MF, GPR108, TMEM184C, SYCE3, LYPLA1, GABRA1, PNKD, NDUFB3, COX7C, PSEN2, COX6A1, PFKM, NDUFA7, NDUFS8, SLC67A1, ATP5F1B, LINC00654, FCHSD1, DCTPP1,
OR2AG2, DDT, UQCRC1, TMEM223, SRPRB, KCNMB1, RABGGTA, NTHL1, KLHL42, FECH, LOC401480, NDUFV1, NUDT22, COX7A2, P2RX6P, ALG1L1P, RELL2, DUSP28, AIMP2, TPGS1, GPX4, OTOS, SASH3, PGK1, NDUFA13,
AARD, UQCRC2, AP1S2, NR1H2, MYL2, WDR12, AATF, MRPL54, NCBP2AS2, TMEM101, NDUFA9, HTR7, FBXO28, MRPS24, UBE2T, MRPL23, COX5B, FAM234B, MARCHF11, ZSCAN5A, LRRC24, GSTO1, KPLCE, NDUFAF1, CHCHD10,
MAEA, C1QTNF1, ZBTB8OSP1, CLTC, TIMM17A, MRPS9, MYOZ2, NDUFS3, C19orf73, RPRM, INSM2, IGFBP6, RILP, UTRN, GDI2, PIGX, TOX, CDT1, GSTT1, ADSS1, ZSCAN2, NSG1, DARS2, PCDH19, MICOS13,
MRPL2, RTL8C, MAL2, TM4SF1, GIMAP6, HMOX2, FIG4, CMC1, STK16, MRPS11, SKIC8, ECSCR, PARVA, BAAT, KNCN, ATXN3, GALK1, PGAM1, ATP5MK, LAMTOR5, THAP4, ISOC2, FABP6, TAPBPL, VLDLR-AS1,
ALG1, C17orf75, RAB27A, CCL3, DEPTOR, ZDHHC8BP, ACTN3, LEPROTL1, HYAL1, UQCRFS1, GALNTL6, TRAPPC13, NUDT14, CRADD, MRPL10, LNPK, EMC4, MAD2L1BP, TKTL1, MED20, KY, THG1L, NPRL2, HINT1, ZNF517,
GFI1B, KGD4, OLFML1, OAZ2, ZKSCAN5, MRPL36, ZMAT5, PSMB8, HAGHL, ATP5MC1, PCSK5, MRPS15, ZC3HC1, COX6C, REPS2, LOC388849, MDH1, CCNB1IP1, GLA, NAP1L4, PPP2R3C, PDE4B, LOC254028, TSPO, FAM89A,
CAPNS2, PRMT1, CCT6A, NME2P1, NDUFS4, HTR7P1, CSTPP1, RAB11A, RNF44, SLC4A3, BLVRB, ARL6IP5, COPS4, C1D, PAM16, HACL2, DCTN6, CCNDBP1, PCDHB3, MKKS, RABGEF1, NDUFA11, RCBTB1, CCL3L1, COMMD8,
COX7B, FCHSD2, GABARAPL3, IRAG1-AS1, ACSM2B, PRR22, UQCRQ, RENBP, ADAM21, ABCC11, FAR2, GIMAP5, RAB14, PLD2, OGDHL, COQ4, CD72, NDUFC1, ATP6V0B, RANGRF, LOC100289143, ATP6V0D1, ACOT7, TAS2R9, FIBP,
PRPS1, MIEF2, FDX1, UQCRHL, UBD, RNASEL, HAX1, EIF3K, TIFA, GPRASP1, KIFC3, NME1, SNF8, COQ5, TMEM147, MARCHF2, XBP1, CNIH3, DDX1, MRPL46, UPRT, NETO2, UQCRBP1, BUD23, GOLGB1,
MRPS12, DOLK, PRKAG1, EIF2B2, LINC00515, HAPLN1, MTFR1L, TRAPPC1, SLC12A7, LOC100131482, ZNF622, MESP2, MDP1, SLIRP, CASP2, POR, PHYHIPL, ANKRD2, GIPC1, ASL, OXGR1, RHBDL1, LOC729317, HMBS, RPA3,
MRPL34, CA5BP1, ATP5PD, PLAAT1, PMAIP1, NDUFS5, OR2W3, GMFG, SLC25A3, REX1BD, TOMM40, MTX1, PTP4A3, CYP4F2, NAXE, LIN7B, NME2, SNHG15, SHC2, CDR2, DNAJC4, NTPCR, SFXN4, MDH2, ASTN2,
ENDOG, P2RX6, LOC441052, MRPS14, ATP5PO, CCDC106, PEX11G, VKORC1, FCHO1, PPARGC1A, SYNGR3, PLXDC2, HIGD2A, NANS, KPNA6, GDPD1, GHDC, SLC33A2, ZFYVE1, PRPSAP1, SLC6A8, REEP6, RBKS, LOC100129781, RNF121,
MIA3, PRDX3, NDUFA6, NOP16, PRR21, MRPL40, AGBL5, DNPEP, POLR2F, CDIPTOSP, SMIM12, USP53, NDUFAF5, SNX21, MRPL15, ASB8, HCFC1R1, ANXA3, CHMP1B, LIN52, DCTN2, FAM86DP, OCEL1, S1PR2, IL17RC,
ZNF414, MIMS1, PEX7, MORF4L1, EFNA2, CD6, CCDC68, APOL6, UBE2Q1, HLA-DRB5, DPCD, NDUFS5P2, CCL18, LOC124685, TIMM23, TMEM38A, PCGF5, NATD1, NOS3, LOC100131785, PPP1R14B, BRF2, MTX2, ALG14, NDUFA8,
TRIM16, STT3B, ZMYND15, IL18BP, MRPL57, PRDX2, EXOC8, USO1, ZDHHC4, CYB561D2, SOAT1, NOP10, ITM2A, PITX2, NQO2, NDUFA2, MGST3, MYO5B, PIM3, RHOF, ATP5F1A, SNHG11, OGFOD2, MYL12A, PWWP2B,
LOC401176, PSMB10, NXPH1, TMEM18, CNFN, B3GNT7, CSF2RB, COX5A, CDADC1, PRKCD, OR4K2, LUZP1, NDUFB6, UQCC1, MORF4, HAPLN4, GLB1L, ARHGEF16, MPPE1, UQCRHP2, CCM2L, AP1S3, DCUN1D4, ALDH1B1, POLR1H,
GCLM, HTR1E, HLA-DQB2, UFSP2, NR1H3, POLR3B, SNRPD2, SNAI3, MCRIP2, SLC25A24, IGSF3, PLPP7, HTRA2, FUCA1, MAMDC2, CRHBP, MOGS, AIP, ATG9B, DHRS11, TRPM4, NTMT2, SCAMP3, TMEM204, GOLGA2P11,
KRTAP10-5, MTREX, RTL8A, GPR32, VLDLR, STARD10, HINT2, PPP3CC, PLAT, OR2M2, SLC39A14, PRDX5, PPM1A, DORIP1, PLBD2, ACCSL, JPH2, SLC6A18, WFDC8, KCTD8, NDUFS7, STN1, PRKCQ, GIMAP8, SDSL,
SELENOM, CDC123, ZNF581, ONECUT2, PEMT, MMACHC, KLRC2, ZNF648, LAMTOR2, UBE2D2, SPIN2B, POP4, OCIAD2, POU2AF3, BTN3A3, LINC00475, FRAT2, TNFRSF11B, RAD1, CD320, ATP5IF1, GAS6, COX4I1, TUBD1, PHPT1,
COPS5, DTNBP1, ZNHIT3, MRPS26, ZNF584, IL1RAPL1, JKAMP, NME7, KIR2DL4, RWDD2B, SAP18, ISCA2, LOC402644, LHFPL2, NEURL2, TXNDC17, EXOSC1, SNU13, FAM3B, TRAPPC12, SUCLG1, CCDC87, CHCHD4, EID2, SIGLEC6,
CT55, VMO1, HERC6, PSMB6, UQCRH, JOSD2, MRPL22, SLC16A14, SLC35B1, CCDC146, ZNF689, THEM6, IGSF10, PPIAL4G, DKKL1, EEIG2, CHCHD5, IMP4, YBEY, TANC1, ASMTL-AS1, TIMM22, MRPS22, BAG1, AIMP1,
TMEM126A, PPA1, CISD1, ZFR2, SERF1A, URM1, RHEB, ADISSP, LMX1A, TM4SF18, IFNA16, TOMM22, POLR2K, LYRM1, RNH1, ALDOA, GPR142, CHRNA7, SERPINF2, TMUB1, SLIT2, BMF, MRPL24, EMC7, UGT2B17,
TOM1, MRPL41, MALSU1, ISM1, PGAM1P5, NTMT1, POLD4, CBX4, PCNP, INTS3, CYTL1, DMAC2, KIF23, CYP4A11, ATP5F1D, PAAF1, ZFPL1, C12orf57, MITF, B9D2, RBM3, LOC339352, MYCN, MGST2, MKRN1,
CEP15, HLA-DOA, NHLH2, MYO15B, C10orf88, YIPF3, CHPF, PDSS2, ABCA4, IL10RB, SCRT1, CACNA1H, ZNHIT2, FAM167B, SLC36A4, ANGPTL6, FGF21, POP5, SNAPIN, NDUFV2, LOC284009, USP27X-DT, WDR7, TMEM14C, ATP6V0E2,
SLC25A39, SLX1A, TRMO, ATP5MG, FUZ, KCNH2, METTL15, ODAD1, ARL2, LGALS9, NR0B2, FOXE3, NAT1, LRATD2, OR14A16, RBMS3, CHCHD2, TRAPPC2L, PLLP, CYCS, DHODH, CSPG4, COPG2, DENND1C, DET1,
ARV1, NARS1, SLC9A8, LOC644794, RARS1, TREM2, MBD3L3, SMIM29, C2, ATP13A1, RFNG, OLFML3, KCNA4, APH1A, ENOX1, KLHDC7A, MRPL48, MFF, LOC344967, CLEC2L, TEDC2, ATP6V0C, NDUFB7, CCL21, DNM3,
MATN1, TNFAIP3, GIMAP7, GDE1, CPNE9, PRDM11, LHFPL5, DIPK1B, HLA-K, ZDHHC7, IL3RA, EIF3IP1, RNASEK, SCAMP2, RHOQP3, GML, TMCO4, ARRDC1-AS1, E2F6, SLC25A6, MRPS18A, MRPL18, ADGRD1, SERINC4, ADAMTSL2,
TNFSF10, HDDC3, ALOX15, AKR1A1, PPP1R2, ADGRG2, HCAR3, PPA2, SETD9, SYP, ADPRHL1, ONECUT3, SHH, LOC554207, TRH, PRSS27, CD300LB, LRRC41, MAP2K2, FLJ30901, GSC2, RBM18, LOC643085, ZFAND2A, RIOX2,
SOFU1, SLC4A2, CD27-AS1, ALCAM, TBPL1, CABP5, HUS1B, MRPS34, UBE2MP1, MPDU1, CUL4A, SPCS1, HLA-J, MCEE, ARHGAP27P1, YPEL5, FAM216A, USHBP1, LOC644006, SERPINB10, CR2, KLHL41, CTSA, DYNLT3, ARHGEF17,
ADCYAP1, SF3B5, LAMTOR3, F10, ATP5PDP3, CIAO2A, C1DP3, CCDC185, TSLIG1, CYB561A3, MRPS31, SLC61A1, SLC25A14, TBC1D2, NDUFS5P7, NDUFB4, TCHH, MRPS18C, ATP6AP1, SPCS2, PEX16, AGGF1, USP8, MRPS23, GPS2,
TMEM203, LOC286359, ANKRD29, COQ7, PP14571, PIGV, WDR83OS, ACTBL2, DENND4B, LOC728743, NRP2, DALRD3, MAP7D1, SERPINA1, INAFM1, SLC18A1, CACTIN, AVPI1, ANKRD22, GMPS, JDP2, HSDL1, ZFYVE19, SCFD2, GRHPR,
SLC4A9, SLC25A11, CD300C, IMP3, HLA-DRB4, CHCHD2P6, PHF1, CEND1, SUCLA2, SLC38A8, LINC02694, UQCRB, DUSP23, FRZB, CENPE, UNC119, PKD1L2, NDUFS2, FCER1G, PSMC2, OSGIN1, ARMCX6, CALB2, ZNF2, MYPOP,
TIE1, PLA2G4D, XKRX, ITPA, MX2, TCTN3, CLTA, CMPK2, TAC1, RILPL1, LIMS3, ACAD9, PIGK, SLC35B4, EPRS1, HCP5, TEKT4P2, ECHDC1, PPP2R1A, CXCR1, ATP5MJ, CYC1, RNF175, CFC1, EXOSC4,
ARMC1, BOLA3, SLC2A4, ZNF843, HSPE1, SPIN2A, PYY, ERCC1, GAB4, MAP9, KRTCAP2, NSUN4, NAPSB, VPS28, GABARAPL2, GSX1, GLYATL1P4, SOAT2, PSMA2, EXTL2, PARVG, GGT5, WHR1, TNFRSF10C, MX1,
LONP2, FGF8, RIT2, RAP1GDS1, HOXD11, SFT2D3, KAAG1, NANOS3, TMEM11, MAPKAPK5-AS1, SEC22B, ANKRD34C, LOC284912, INPP5J, ADRB3, MAS1L, RPP25L, BLOC1S3, ESYT2, DIS3L, HSBP1, SIGLEC8, FBXL19-AS1, PACSIN2, EPHA10,
CATSPER3, PPIAP26, L3MBTL2, ANXA6, CEACAM20, GET3, ANXA7, SDK2, HOXA11, TRIM69, HLA-DRA, NDUFB1, MLPH, SLC6A20, TMEM208, ZBTB42, TRAM1L1, CDSN, TRIM10, VMA12, USP35, GOLGA2, CMPK1, KCNQ4, C2orf76,
NCKAP5L, TEX261, ABCB1, TPTE2P3, OR4X2, SMYD5, BAG2, MRPS16, AZGP1, ALG3, YWHAQ, SDHAF3, SLC22A20P, LHFPL7, LOC643997, BDH2, SERHL2, SMARCAL1, FOXC2, SCO2, ISG20, DNASE1L1, SCUBE1, MAGEB16, GALNT13,
PRX, DAPL1, TOMM7, FAM167A-AS1, WDR31, MRPS35, MRPS2, HLA-L, OAZ3, LOC728327, CFAP206, DPY19L1, OR2T1, RELT, LINC02877, DRD3, DNAJC25, MIB2, DHRS7B, TTC27, IFTAP, ANKRD54, MRPL51, GNG4, CD37,
NMBR, RERGL, IFT27, OSTN, SLC37A2, SEZ6L2, KRT222, TOR4A, GALNT1, CEP85, CITED1, CRABP2, CBX3, OR4K1, NECTIN2, COMMD6, LRTOMT, COMMD4, KCNK15, PELI3, SYTL3, CCT6A2P, GABARAPL1, LOC150519, PPP5C,
LSM4, RP9P, LGI2, NDUFB11, PRSS42P, HOXC5, ITGB1BP1, HIGD1A, MTMR2, MOB3C, FNDC5, COXFA4, BSG, CDA, CACFD1, WDR93, AQP11, PGAP6, RIIAD1, ZNF775, ARMCX3, PSMC1, BMS1P4, TNP2, RDH14,
OR11H4, LCE3B, CCDC25, KRTAP12-1, ENTPD2, SOWAHD, ZFHX4-AS1, NHS, PHLDA3, FGF12, TIMM50, RAB4B, JAK1, PATE3, ZNF787, CNOT10, LDHB, PRDM13, G6PC1, CFAP410, ZFHX4, FAM86B3P, ASMTL, AMH, HLA-DRB3,
DLST, RPS2P32, SIM1, SNPH, CHCHD1, PTGER2, GSTK1, ATP5F1E, STAB1, EMC6, RIPK4, SWI5, SCFD1, PTH1R, PLEKHG4, LBX2-AS1, GGT1, UFD1, ITGAM, MIR600HG, HLA-B, RPS10P7, SCN11A, FIS1, SOCS6,
TRIB2, IL17A, HMGCL, PHKG2, LOC100130856, SACK1H, ALKBH2, NEU3, TROAP, SUPV3L1, LOC440570, ANO7, SPMIP5, SPHK1, GREB1, AK1, CGB2, OR4C15, TSGA10IP, NLRC5, AZIN2, ABI3, IDH3A, PDXK, HSD11B1,
LTAP1, MRPS28, C1QTNF8, COX7A2L, FCN3, SLC6A5, LAMTOR4, YIPF1, LTC4S, CCT8L2, ERF, SLC25A32, SBDSP1, TRIM35, TAFA4, PIGB, MATN4, SIGIRR, PRR29, ADORA3, ATF5, IPPK, OXSM, ISCU, GRM2,
NKX1-2, SUSD3, CFAP144P1, ZNF593, ATP6V0A4, CHST4, COX7A1, LOC148413, HYAL2, MMEL1, TPI1P2, NDUFA1, DZANK1, DNAJC27, UQCR11, RUSC1, SPMIP6, D2HGDH, ABCG8, SALL3, NPBWR1, TOX4, FANCF, GGN, HLA-DRB1,
PAPPA, PTGER4P2-CDK2AP2P2, TAS2R41, RIPPLY1, NUDT16, PPFIBP2, GNRH2, ABCC6, ITPR3, GPBAR1, IST1, CXCL17, LHX8, DPY19L4, SLC25A4, AMBN, SLC38A5, F11, IARS1, NUDT15, ACTR1A, ZNF554, SAP30L, CNIH4, ANO4,
RGS10, ALAS2, SELENOT, LHFPL3, TMEM209, TAS2R39, CERK, OR7G1, DHRS9, AP2A1, KCNIP4, ADAM6, CMC2, TMEM182, NABP1, WFDC2, SLC7A7, CALHM3, COLEC10, PODN, RAB32, KLKB1, CETP, ARL6, LCE6A,
TFF2, C1orf210, RNF113A, LOC613038, LOC729164, EIF6, XCR1, LINC00482, TMEM205, EVPLL, PDLIM7, EME1, SLC11A1, UBXN8, AURKB, MGC34800, TMEM40, HSPA12B, EIF2AK4, SHARPIN, S100A11, ATRAID, HCRTR1, MSLNL, CASP4,
ROPN1, ZNF691, FLJ13224, CUEDC2, FRMD5, NIT1, TMEM86B, PGAM4, CLIC2, FAM90A1, SLX9, ASB12, LCE4A, MRPS25, PLA2G4F, PHOSPHO1, CTH, LAPTM5, TMEM41A, TEX44, RPF2, CDK5RAP1, FBXL17, FCGR1BP, CLEC11A,
CPA4, PLD4, PRKAR1A, YIPF5, MTRF1L, FAM110A, MMRN2, SLC29A4, NDUFB9, PDCL, INSL4, PRKCQ-AS1, RRP9, SLX9P1, CSTF1, MRPL12, RASGRP2, C12orf56, LINC00626, BBIP1, ARHGEF11, INA, HCST, RSPH6A, ABAT,
PTGDR2, DOK3, ALDH3B2, BSCL2, HDHD2, SMAGP, SLC24A3, GTF2A2, COL20A1, KRABD3, DOK6, JADE3, OR4D10, FAHD1, DUXA, PLEKHJ1, NSMCE3, DHH, FGF7P3, POM121L12, PIK3R4, CNTROB, ALOX15B, DCT, SLC10A3,
ERICH6, ACYP2, NPM3, TNFAIP8, DHX58, GRSF1, MANF, HLA-DPA1, HSPBP1, MUSK, OR8B8, IRF5, CTSC, DEF6, COX6B1, TAGAP, LOC440292, INHBE, NFKBIZ, VARS1, MAGEC3, AAR2, HTRA3, DEXI, GEMIN7,
TRNP1, VDAC1, PIGY, TMEM120A, PNPLA2, FUT7, KCNH6, MIF, DYNLT2B, DLEU7, CHEK1, TCN2, TTLL9, MYL6, TYMS, TBC1D7, F7, GZMB, MRPL11, NLRP11, GPRC5D, HLA-DPB1, PLCD4, TYW3, FMC1,
CCL22, HS6ST3, LOC100130746, LOC391322, MRPL45P2, OR8H2, ST6GALNAC1, MRTO4, NOTCH3, ATP13A5, AMBP, TIMM10B, FUT9, KLHL27, HES4, CIMAP3, CSKMT, CIMAP1C, WFDC10A, APOBEC3D, REEP4, CHST11, DGKB, PPY, EMCN,
SLC36A2, TSGA13, LOC283701, DEFB115, NFU1, CFAP36, CDH8, TCP1P3, ALX1, KANK3, IPO4, SULT1A1, HSPA8, BPIFB2, TMEM82, GFER, DCAF12, LOC646999, YIPF2, LOC338620, INHBC, TP73, AP1AR, AURKAIP1, TMEM79,
ASGR1, RAD17, ALDH16A1, DOK7, SPACA1, ATP2C2, TTC24, KCNG2, ST6GAL1, GPR148, TSPAN2, POLR2J4, USP30-AS1, CABP4, SHISAL1, GFM1, RABEPK, ATP4B, LRRC39, HEXA, FAM194C, MOB4, TRMT13, LOC338667, VAC14,
KIFAP3, IFIT1, NAA38, B3GAT3, ACKR4, INTS14, MVP, GALNS, KLHL26, TMEM14B, TMEM72, PROX2, SEZ6, NGRN, PSMC1P4, HMGCLL1, SCML1, LKAAEAR1, UFSP1, ME2, KDELR3, EGLN3, PRICKLE4, HSPE1P7, TKT,
TFAP2C, GPKOW, INPP5K, CATSPERE, GABRR3, PF4V1, GSK3B, SULF2, TAOK2, GAL3ST3, SELENOF, NXNL1, DIO3OS, PRSS8, MMP15, GOT2, TMF1, RPS23, KCNN4, TMEM143, TYROBP, SMIM3, NDUFA3, ASIC3, CRYBB3,
AKIP1, ATAD3C, WBP2, CDH11, CSTB, CRB3, NUDT2, ADARB2, OR10W1, EIF3I, FAM90A12, CCDC187, FNDC10, HSPA13, RUNX3, LOC644172, LOC392352, CCSER2, GHRHR, ATP13A2, TTC32, PLA2G1B, AUH, CHRNB3, RNMT,
UCP2, GNL3, ATP1B1, KLRC3, CISD3, MRPL21, PEPD, ATP5PB, LCE3A, LALBA, PLSCR5, FBXL14, LY6S-AS1, NUBP1, FBXO16, SBK2, FAM8A1, LYL1, PEX2, AP3B1, MED4, ANKRD40CL, DNM1L, C1orf159, VGF,
ST13P4, TMEM196, ASB4, BEST4, ADCY4, CPA5, CCN3, SLC46A3, ABCG4, DGUOK, ATP1B3, SEC31A, PGAP4, MOSPD3, DEFB121, DEFB132, PCDHB2, KRTAP2-3, LOC339803, TEX10, COLCA1, ZACN, FBXO15, SPRYD7, HLA-F,
KRTAP19-4, HAS3, VMP1, IMMT, LMAN2, TGIF2, ADAMTSL4, CCL15, STBD1, VTN, PLAUR, IFI6, ACTN2, GEMIN6, PRM1, SLCO4A1, TRAPPC3, CLDN16, GGTLC2, UGP2, ALDH1L1, KRTAP6-1, SLC27A4, ATP6V1E2, HCAR1,
METRNL, SIAE, CRBN, SOCS3, MNX1, WWP2, DNAJB6, TFG, PTS, CLDN7, REXO2

Gene set: mammillary body, left
